Structure: SM2R.p
Species: Caenorhabditis elegans
Database: Alliance of Genome Resources curated wild-type expression
Description: post-embryonic cell of pedigree SM2R.p
Identifier: WBbt:0007331
Parent terms: is a post-embryonic cell

Genes expressed here (1):
- dig-1 (Mesocentin): (Nematoda Life Stage, in situ reporter) PMID:16887823
